Organism: Homo sapiens
Source: Enrichr library GWAS Catalog 2025
Set type: genes mapped to variants associated with a trait
Resource: https://www.ebi.ac.uk/gwas

Genes (9):
CLEC3A IGSF5 KERA LUM PCP4 PDE3A PTGFR SLC16A9 WFDC1

Gene list: SYSTOLIC BP (ALCOHOL CONSUMPTION INTERACTION)
